Organism: Xenopus laevis
Source: Alliance of Genome Resources disease annotations
Evidence codes: IEA electronic annotation

Associated genes (2):
- auh.S (AU RNA binding protein/enoyl-CoA hydratase S homeolog): implicated via orthology, IEA based on AUH (Hsa)
- auh.L (AU RNA binding protein/enoyl-CoA hydratase L homeolog): implicated via orthology, IEA based on AUH (Hsa)

Disease: 3-methylglutaconic aciduria type 1
A 3-methylglutaconic aciduria that has material basis in homozygous or compound heterozygous mutation in the AUH gene on chromosome 9q22.31.
Identifier: DOID:0110002
Synonyms: 3-methylglutaconic aciduria type I; 3-methylglutaconyl-CoA hydratase deficiency; 3MG-CoA hydratase deficiency; AUH-RELATED DISORDER; MGA1; MGA type I
Parent terms: is a autosomal recessive disease; is a 3-methylglutaconic aciduria
